CDK15 (cyclin dependent kinase 15)
Homo sapiens, KEA3, PhosD.All library

Content: substrates predicted by PhosD

Predicted substrates (55):
- PTPN11 (protein tyrosine phosphatase non-receptor type 11)
- SRC (SRC proto-oncogene, non-receptor tyrosine kinase)
- VAV1 (vav guanine nucleotide exchange factor 1)
- LCK (LCK proto-oncogene, Src family tyrosine kinase)
- HCK (HCK proto-oncogene, Src family tyrosine kinase)
- PIK3R2 (phosphoinositide-3-kinase regulatory subunit 2)
- UBASH3B (ubiquitin associated and SH3 domain containing B)
- SLA2 (Src like adaptor 2)
- TRAF6 (TNF receptor associated factor 6)
- TRAF4 (TNF receptor associated factor 4)
- SH2B2 (SH2B adaptor protein 2)
- FGR (FGR proto-oncogene, Src family tyrosine kinase)
- STAT5B (signal transducer and activator of transcription 5B)
- SPTAN1 (spectrin alpha, non-erythrocytic 1)
- FYN (FYN proto-oncogene, Src family tyrosine kinase)
- SH3BP2 (SH3 domain binding protein 2)
- SHC1 (SHC adaptor protein 1)
- STAT5A (signal transducer and activator of transcription 5A)
- CBLB (Cbl proto-oncogene B)
- LCP2 (lymphocyte cytosolic protein 2)
- ITK (IL2 inducible T cell kinase)
- TRIM8 (tripartite motif containing 8)
- SYK (spleen associated tyrosine kinase)
- NCK2 (NCK adaptor protein 2)
- ACTN1 (actinin alpha 1)
- CAPN1 (calpain 1)
- BLK (BLK proto-oncogene, Src family tyrosine kinase)
- ITSN1 (intersectin 1)
- ABL1 (ABL proto-oncogene 1, non-receptor tyrosine kinase)
- STAP2 (signal transducing adaptor family member 2)
- NCK1 (NCK adaptor protein 1)
- ITSN2 (intersectin 2)
- SPTA1 (spectrin alpha, erythrocytic 1)
- UBASH3A (ubiquitin associated and SH3 domain containing A)
- CBL (Cbl proto-oncogene)
- TYK2 (tyrosine kinase 2)
- ZAP70 (zeta chain of T cell receptor associated protein kinase 70)
- CRK (CRK proto-oncogene, adaptor protein)
- YES1 (YES proto-oncogene 1, Src family tyrosine kinase)
- LYN (LYN proto-oncogene, Src family tyrosine kinase)
- VAV2 (vav guanine nucleotide exchange factor 2)
- INPP5D (inositol polyphosphate-5-phosphatase D)
- INPPL1 (inositol polyphosphate phosphatase like 1)
- TNS4 (tensin 4)
- CRKL (CRK like proto-oncogene, adaptor protein)
- GRB2 (growth factor receptor bound protein 2)
- PTPN6 (protein tyrosine phosphatase non-receptor type 6)
- SLA (Src like adaptor)
- BLNK (B cell linker)
- TRIM21 (tripartite motif containing 21)
- BTK (Bruton tyrosine kinase)
- PIK3R1 (phosphoinositide-3-kinase regulatory subunit 1)
- GRAP2 (GRB2 related adaptor protein 2)
- PLCG1 (phospholipase C gamma 1)
- CSK (C-terminal Src kinase)
